GO term: alanine-tRNA ligase activity
Species: Candida albicans SC5314
Database: Gene Ontology annotations
Description: Catalysis of the reaction: ATP + L-alanine + tRNA(Ala) = AMP + diphosphate + L-alanyl-tRNA(Ala).
Identifier: GO:0004813
Synonyms: alanyl-tRNA synthetase activity
Parent terms: is a aminoacyl-tRNA ligase activity
Aspect: molecular function
Evidence codes: IBA biological aspect of ancestor; IEA electronic annotation; IGI genetic interaction; ISS sequence or structural similarity

Genes annotated directly (2):
- ALA1 (alanine--tRNA ligase): enables, IGI with SGD:S000005862 PMID:16928688; ISS PMID:14523127; IBA
- CAALFM_C112240CA (putative alanine--tRNA ligase): enables, IEA
